Organism: Homo sapiens
Source: miEAA, GO Annotations indirect mature

microRNAs (7):
- hsa-miR-887-3p
- hsa-miR-335-5p
- hsa-miR-877-3p
- hsa-miR-204-5p
- hsa-miR-106a-5p
- hsa-miR-21-5p
- hsa-miR-24-3p

microRNA set: positive regulation of T cell mediated immunity (GO:0002711)
